# axon (GO:0030424)

Organism: Caenorhabditis elegans
Source: WormEnrichr library GO Cellular Component AutoRIF
Set type: genes linked to the term through PubMed papers that mention both

Genes (167):
aex-3, akt-1, arl-8, atg-9, blos-1, blos-2, blos-8, blos-9, brc-2, C38C3.7, C45B2.2, C56E6.2, ced-1, ced-10, ced-12, ced-2, ced-3, ced-5, ced-6, ced-7, cfz-2, chin-1, chst-1, clec-174, clec-70,
clr-1, cmk-1, col-99, cut-3, cwn-1, cwn-2, daf-16, daf-2, daf-28, daf-6, daf-7, ddr-1, ddr-2, dli-1, dlk-1, dma-1, dnc-5, dnc-6, dve-1, dylt-1, dyn-1, dyrb-1, eel-1, eff-1, efn-4,
egl-19, egl-5, ehbp-1, emb-9, enu-3.1, enu-3.6, ets-4, F26F2.3, fil-1, fkh-9, fntb-1, haf-1, hal-3, hif-1, hsp-6, ida-1, ina-1, jkk-1, jnk-1, K08C9.7, kgb-1, kpc-1, kxd-1, lbp-8, let-502,
lig-4, lin-12, lin-14, lips-7, lon-2, lrk-1, mab-20, madd-2, max-2, mec-4, mig-14, mig-15, mig-2, mig-6, mlc-4, mlk-1, mnp-1, mtl-1, mtl-2, nab-1, nape-1, nduf-2.2, nfm-1, nhr-247, nlg-1,
nlp-14, nlp-18, nlp-9, npr-19, npr-32, nrf-5, nsy-1, nud-1, nud-2, nurf-1, ogt-1, oxi-1, pgrn-1, prde-1, prkl-1, rab-3, rab-5, rac-2, rad-8, rbr-2, rga-5, rhgf-1, rho-1, rib-2, rpm-1,
sam-4, sax-1, sax-3, sax-7, sdn-1, ser-5, ser-7, sgk-1, shc-1, sma-9, snb-1, snpn-1, srlf-34, srr-6, ssup-72, svh-2, syd-1, sydn-1, tir-1, ttr-11, ttr-33, ttr-52, unc-116, unc-129, unc-130,
unc-23, unc-31, unc-33, unc-40, unc-44, unc-46, unc-47, unc-5, unc-6, unc-64, unc-73, unc-75, vab-1, vab-2, vab-8, vang-1, wsp-1
